LTF
Homo sapiens, Harmonizome dataset Pathway Commons Protein-Protein Interactions

lactotransferrin. This gene is a member of the transferrin family of genes and its protein product is found in the secondary granules of neutrophils. The protein is a major iron-binding protein in milk and body secretions with an antimicrobial activity, making it an important component of the non-specific immune system. The protein demonstrates a broad spectrum of properties, including regulation of iron homeostasis, host defense against a broad range of microbial infections, anti-inflammatory activity, regulation of cellular growth and differentiation and protection against cancer development and metastasis. Antimicrobial, antiviral, antifungal and antiparasitic activity has been found for this protein and its peptides. Alternatively spliced transcript variants encoding different isoforms have been found for this gene. [provided by RefSeq, Sep 2014] (NCBI Entrez Gene Database, 4057)

Link: http://www.ncbi.nlm.nih.gov/gene/4057
Set type: interacting protein
Association: protein-protein associations from low-throughput or high-throughput protein-protein interaction data
Measurement: association by data aggregation

Genes (137):
AGGF1, AMBRA1, ANXA1, ARB2A, AZGP1, B2M, BPIFA1, BPIFB1, CACNA1H, CALM1, CBX3, CD14, CDK5RAP3, CEL, CIZ1, CKB, CP, CREB3L2, CTSG, CTTNBP2NL, DCAF7, DEFA1, DEFA3, DEFA4, DMBT1,
DYNC1H1, DYNC1I2, DYNC1LI1, DYNC1LI2, DYNC2I1, DYNC2I2, DYNLL1, DYNLL2, DYNLRB1, ELANE, EML3, ESYT2, FBXO30, FBXO38, GAPDH, GLCCI1, GPHN, H2AC12, H2AC13, H2AC14, H2AC19, H2AC20, H2AC25, H2AC4, H2AC6,
H2AC7, H2AJ, H2BC12, H2BC13, H2BC14, H2BC15, H2BC18, H2BC5, H2BC7, H2BC9, H4C6, HDAC2, HMMR, IFFO2, IGHA1, IGHG1, IGHG2, IGKC, IGLC1, IGLC2, IGLC6, IKBIP, ITLN1, KANK1, KANK2,
KDM1A, KNSTRN, KPNA3, KPNA4, KPNB1, LCN1, LRP1, LYZ, MAPK12, MAPK15, MASTL, MOB4, MORC3, MPO, MTPAP, MUC7, NEDD8, NEK9, NUCLEOLIN, PDCD10, PFN1, PIGR, PIP, PPP2CA, PPP2CB,
PPP2R1A, PRKAR2A, PRTN3, RBM14, RCOR1, RCOR3, SACK1D, SGK1, SIRT7, SKP1, SPAG5, STAT1, STAT2, STK25, STRIP1, STRN, STRN3, STRN4, SUMO1, SUMO2, TCN1, TLK1, TLK2, TP53BP1, TRPS1,
UBC, WDR81, WFDC2, YWHAB, YWHAE, YWHAG, YWHAQ, YWHAZ, ZMYM2, ZMYM3, ZMYM4, ZNF609
